Transcription factor: ELF3 (E74 like ETS transcription factor 3)
Species: Homo sapiens
Database: ChEA3 tissue library, lymphatic
Content: genes co-expressed with the factor in samples of this tissue

Co-expressed genes (299):
SPINT1, VGLL1, PLS1, NECTIN4, GRHL3, UPK2, EPCAM, PRSS22, SLC52A3, PGCKA1, IGFBP3, ERBB3, TOX3, SMIM22, UPK1B, INAVA, ATP7B, ACKR2, KRT80, MYO5B, B3GNT3, CD24, NEBL, FERMT1, FAM3B,
HDAC1P1, ITGB6, MUC20, HS6ST3, PTPRU, ABCA12, VTCN1, SH2D4A, ELF5, PRR15, HOXA13, SLC44A4, KRT19, RP11-184J23.2, EVPL, GAREM1, CDH1, FXYD3, GRB7, KLF5, PSCA, VSIG2, FAT1, SLC11A2, SACK1B,
CTAGE3P, UPK3B, PCDHB8, TMPRSS4, RPL31P20, PROM1, CGN, CLDN4, MYCL, EPHB3, TFAP2C, RAB25, PDZK1IP1, PCDHA11, RP11-507K12.1, MAGEA5P, GRHL1, LCN2, MTND1P21, PRLR, CXCL17, HMGCS2, FZD5, PPP1R1B, AMOT,
IGFL1P1, WWC1, GPR15LG, CYP2J2, ERBB2, RP5-862P8.2, NUS1P2, CBLC, SLPI, ACOX1, ARHGAP32, RSPO4, ACE2, MUC16, ADGRF4, ESRP1, WFDC2, RP11-424M22.1, PROM2, FUT3, ADGRF1, BASP1P1, SACK1H, STK35, NHS,
HAPLN1, GJB3, DTX4, AQP5, CYP4Z2P, SLC39A2, TFRC, NET1, EPS8L1, PPP1R14C, SCNN1G, CAPN13, NHSL3, FREM2, PGAP3, PKHD1, RP11-384L8.2, C7orf33, CEACAMP5, SCGB1A1, GFPT1, KRT20, APOL1, TSPAN1, SCEL,
CIMIP1, YBX1P7, RP11-601H16.1, SLC38A4, PLEKHS1, CTC-339O9.2, MIEN1, AP000705.6, FAHD2P1, RP11-84C10.1, DHRS2, CYCSP6, CEACAM5, CEACAM6, CEACAM7, GMNC, GUCA2A, SERPINB3, BPIFA1, MUC4, CTD-2269E23.3, KRT4, CST6, CRH, PTPRR,
AL022344.2, HAVCR1, LYPD2, RP3-389A20.5, FOXR1, NIPA2P2, LYZL1, S100G, SOX14, RP11-42L13.3, CFAP47, SEPTIN8, PLA2G2F, RP11-30B1.1, DUOXA1, PI3, MUC1, FTH1P5, GPRC5A, AC008132.14, RP11-138C24.2, PPM1H, FGFR2, RP4-591B8.3, PSORS1C2,
SP6, NIPAL1, TDRD1, BMP3, TMEM45B, ASIC5, CMYA5, PIGR, S100A2, TNNC1, CHIAP3, ATG3P1, KRT23, PCDH10, ZNF486, SH3RF2, KRT18, ZNF619P1, AMMECR1LP1, RP11-536C10.26, NPY4R2, BCL2L1, SERPINB4, GLDC, RP3-377O6.2,
TRIM33, AC091492.2, MBNL3, TMEM97, DMKN, HYAL6P, MYH14, PDXK, RP11-959I15.1, SLC6A14, HOXB9, F11R, KCNK5, LAD1, GCNT3, RP11-191A15.1, RP11-643A5.1, SOWAHB, CLDN10, AGR3, RP11-100E13.3, MAP7, KCNK1, ERMP1, RP11-557C9.1,
AC098592.7, RPL7L1P2, NECTIN1, CHCHD3P2, OLR1, GJB5, HM13, GABRE, BICDL2, LRATD1, ACER2, DLGAP1, CP, AC006262.11, RP11-48O20.5, PTPRM, CYP2S1, PADI3, RP11-56H7.2, TMC4, A2ML1, RHBDL2, CPA6, ESRP2, ANGPT4,
RP11-472F14.4, MSLN, SLC23A2, FHIP1A, RP11-42L13.2, RP11-143H17.1, RHPN2, ST6GALNAC1, ENTPD5, UPK3A, CTD-2542C24.14, CTD-2299E8.1, TRIM29, ALDH3B2, MAL2, CTC-559E9.13, NF1P11, SLC34A2, NFYAP1, PLEKHG6, DNM1P34, DLX3, ZNF750, FLRT3, SERPINB5,
NBPF22P, DENND4C, PCDH1, PAK6, RP5-1173P7.1, CIMAP3, KLK8, RP11-312A15.1, RP11-303G3.9, RP11-757F18.3, PCDHAC1, GCNT1P3, PLEKHA6, FAM8A4P, C1orf226, SKP2, AC024067.1, LRP2, KLHDC7B, KRT12, NF1, TOMM34, NOP56P2, MAGEA8
